# msl-3 (male-specific lethal 3)

Organism: Drosophila melanogaster
Source: TransmiR v3, ChIP-seq

Level 1: binding at a predicted promoter (43):
- dme-mir-4978
- dme-mir-4943
- dme-mir-277
- dme-mir-4968
- dme-mir-13a
- dme-mir-10
- dme-mir-4961
- dme-mir-983-2
- dme-mir-2493
- dme-mir-983-1
- dme-mir-9384
- dme-mir-2c
- dme-mir-317
- dme-mir-3645
- dme-mir-4941
- dme-bantam
- dme-mir-4957
- dme-mir-2496
- dme-mir-304
- dme-mir-929
- dme-mir-9371
- dme-mir-984
- dme-mir-13b-1
- dme-mir-34
- dme-mir-4954
- dme-mir-7
- dme-mir-970
- dme-mir-9373
- dme-mir-4963
- dme-mir-967
- dme-mir-303
- dme-mir-4964
- dme-mir-2489
- dme-mir-12
- dme-mir-33
- dme-mir-9370
- dme-mir-4962
- dme-mir-283
- dme-mir-982
- dme-mir-4972
- dme-mir-9377
- dme-mir-190
- dme-mir-10404
